Relations of Homo sapiens TCF25 in curated interaction databases, through Pathway Commons

TCF25 interacts with AAMP (BioGRID) [PMID 26186194]; ACTR3 (BioGRID) [PMID 34079125]; ADAMTS13 (BioGRID) [PMID 33961781]; AGO1 (BioGRID) [PMID 24778252]; AMD1 (IntAct/BioGRID) [PMID 28514442]; APPBP2 (IntAct/BioGRID) [PMID 25416956]; B2M (IntAct) [PMID 28169297]; BCKDHA (BioGRID) [PMID 33961781]; BCKDHB (IntAct/BioGRID) [PMID 28514442, 33961781]; BRPF3 (BioGRID) [PMID 31753913]; C2CD4B (BioGRID) [PMID 33961781]; C9orf78 (BioGRID) [PMID 35241646]; CHCHD2 (BioGRID) [PMID 35831314]; CLEC16A (BioGRID) [PMID 36538041]; CTSG (IntAct/BioGRID) [PMID 26186194, 28514442, 33961781]; DCAF5 (IntAct/BioGRID) [PMID 28514442, 33961781]; DDRGK1 (BioGRID) [PMID 32807901]; DERL1 (IntAct/BioGRID) [PMID 25416956]; DOK2 (IntAct/BioGRID) [PMID 31980649]; EGLN3 (BioGRID) [PMID 26972000]; ELK4 (IntAct/BioGRID) [PMID 31980649]; ESR2 (BioGRID) [PMID 29509190]; FBXW7 (BioGRID) [PMID 33658012]; FGL1 (IntAct/BioGRID) [PMID 26186194, 28514442, 33961781]; FOXA1 (BioGRID) [PMID 30572598].
TCF25 interacts with FZR1 (BioGRID) [PMID 33306668]; GPRASP2 (IntAct/BioGRID) [PMID 24778252, 25416956, 28514442, 31515488, 32296183, 33961781 and 1 more]; GPX7 (IntAct/BioGRID) [PMID 32296183]; GRB7 (BioGRID) [PMID 34718347]; HDAC2 (BioGRID) [PMID 30737378]; HSP90AA1 (BioGRID) [PMID 22939624]; HSP90AB1 (IntAct) [PMID 22939624]; IQCN (IntAct/BioGRID) [PMID 28514442, 33961781]; KASH5 (IntAct/BioGRID) [PMID 25416956]; KIF1B (IntAct) [PMID 32814053]; KLHL2 (IntAct/BioGRID) [PMID 28514442, 33961781]; LIPA (BioGRID) [PMID 33961781]; LMBR1L (BioGRID) [PMID 31073040]; LRRK1 (IntAct/BioGRID) [PMID 24947832, 29513927]; LRRK2 (IntAct) [PMID 24947832, 31046837]; MAGEA11 (IntAct/BioGRID/HPRD) [PMID 16189514, 25416956, 31515488, 32296183]; MAP2K1 (IntAct/BioGRID) [PMID 31980649]; MAPT (IntAct) [PMID 26269332]; MRPL4 (BioGRID) [PMID 26186194]; MSH2 (BioGRID) [PMID 35831314]; NEK2 (IntAct/BioGRID) [PMID 21900206]; OBSL1 (BioGRID) [PMID 31343991]; PDPK1 (IntAct/BioGRID) [PMID 31980649]; PINK1 (BioGRID) [PMID 31300519]; PLK1 (BioGRID) [PMID 25659891].
TCF25 interacts with PPAN (IntAct/BioGRID) [PMID 28514442, 33961781]; PRKCG (IntAct/BioGRID) [PMID 31980649]; PRKCI (IntAct/BioGRID) [PMID 31980649]; PRKN (BioGRID) [PMID 35509820]; PTEN (BioGRID) [PMID 31685992]; RAB5A (IntAct/BioGRID) [PMID 31980649]; RBM14 (BioGRID) [PMID 35271311]; RC3H2 (BioGRID) [PMID 30209976]; RECQL4 (BioGRID) [PMID 29229926]; RIGI (BioGRID) [PMID 32513696]; RIPK4 (IntAct/BioGRID) [PMID 26972000]; RPS10 (IntAct/BioGRID) [PMID 21900206]; RPS2 (BioGRID) [PMID 26186194]; RPTOR (BioGRID) [PMID 25940091]; SAT1 (IntAct/BioGRID/HPRD) [PMID 16189514, 19060904, 21516116, 25416956, 31515488, 32296183]; SELENON (BioGRID) [PMID 33961781]; SENP3 (BioGRID) [PMID 33961781]; SHANK3 (IntAct/BioGRID) [PMID 21653829]; SHPK (IntAct/BioGRID) [PMID 28514442, 33961781]; STAM (BioGRID) [PMID 33961781]; TRIM31 (BioGRID) [PMID 34650049]; TRIM67 (BioGRID) [PMID 36215168]; TSNAX (IntAct/BioGRID) [PMID 26496610]; TULP3 (BioGRID) [PMID 33187986]; USP40 (BioGRID) [PMID 35605301].
TCF25 interacts with USP7 (IntAct/BioGRID) [PMID 28514442, 33961781]; USP9X (BioGRID) [PMID 35271311]; WFS1 (IntAct) [PMID 32814053]; XIAP (BioGRID) [PMID 18068114]; XPNPEP3 (BioGRID) [PMID 33961781]; XPO1 (BioGRID) [PMID 26673895]; YWHAB (BioGRID) [PMID 35271311]; YWHAE (BioGRID) [PMID 35271311]; YWHAG (BioGRID) [PMID 35271311]; YWHAZ (BioGRID) [PMID 35271311]; ZRANB1 (BioGRID) [PMID 35944360].